Compound: PD230470
Species: Homo sapiens
Database: Probes & Drugs

Targets (4):
- ALDH1A1 (aldehyde dehydrogenase 1 family member A1): biochemical pActivity 4.55
- HPGD (15-hydroxyprostaglandin dehydrogenase): biochemical pActivity 4.55
- KDM4E (lysine demethylase 4E): biochemical pActivity 5.6
- MAPT (microtubule associated protein tau): biochemical pActivity 5.3
